Organism: Homo sapiens
Source: miEAA, miRWalk GO mature

microRNAs (64):
hsa-let-7a-5p, hsa-let-7b-5p, hsa-miR-1-3p, hsa-miR-101-3p, hsa-miR-103a-3p, hsa-miR-106a-5p, hsa-miR-1226-3p, hsa-miR-124-3p, hsa-miR-125b-5p, hsa-miR-128-3p, hsa-miR-130a-3p, hsa-miR-132-3p, hsa-miR-133a-3p, hsa-miR-135a-5p, hsa-miR-140-5p, hsa-miR-146a-5p, hsa-miR-148a-3p, hsa-miR-148b-3p, hsa-miR-150-5p, hsa-miR-155-5p, hsa-miR-16-5p, hsa-miR-17-5p, hsa-miR-181c-5p, hsa-miR-192-5p, hsa-miR-195-5p,
hsa-miR-199a-5p, hsa-miR-200c-3p, hsa-miR-203a-3p, hsa-miR-204-5p, hsa-miR-206, hsa-miR-21-5p, hsa-miR-215-5p, hsa-miR-224-5p, hsa-miR-23a-3p, hsa-miR-23b-3p, hsa-miR-26a-5p, hsa-miR-26b-5p, hsa-miR-27b-3p, hsa-miR-29a-3p, hsa-miR-302a-3p, hsa-miR-32-5p, hsa-miR-320a-3p, hsa-miR-324-5p, hsa-miR-331-3p, hsa-miR-335-5p, hsa-miR-340-5p, hsa-miR-346, hsa-miR-34a-5p, hsa-miR-373-3p, hsa-miR-375-3p,
hsa-miR-424-5p, hsa-miR-455-3p, hsa-miR-484, hsa-miR-505-3p, hsa-miR-589-3p, hsa-miR-744-3p, hsa-miR-744-5p, hsa-miR-802, hsa-miR-877-3p, hsa-miR-9-5p, hsa-miR-92a-3p, hsa-miR-92b-3p, hsa-miR-96-5p, hsa-miR-98-5p

microRNA set: GO0007204 elevation of cytosolic calcium ion concentration
